Organism: Homo sapiens
Source: Harmonizome dataset GO Biological Process Annotations
Set type: biological process
Association: gene-biological process associations from curated gene annotations
Measurement: association by literature curation

Genes (17):
AP1G1, CADM1, CD226, CRTAM, HLA-E, IL12A, IL12B, IL21, LAG3, LAMP1, NCR3, NECTIN2, PVR, SH2D1A, SH2D1B, STAT5A, STAT5B

Gene set: positive regulation of natural killer cell mediated immunity
Any process that activates or increases the frequency, rate, or extent of natural killer cell mediated immunity. (Gene Ontology, GO_0002717)
Link: http://amigo.geneontology.org/amigo/term/GO:0002717
